NAMPT (Homo sapiens): relations recorded in curated interaction databases

NAMPT interacts with AAR2 (BioGRID) [PMID 28561026]; ADORA2A (IntAct/BioGRID) [PMID 18486613]; AGR2 (BioGRID) [PMID 30575818]; AKAP1 (BioGRID) [PMID 34079125]; AKT2 (BioGRID) [PMID 21988832]; ANPEP (BioGRID) [PMID 34709727]; ANXA6 (BioGRID) [PMID 22863883]; ANXA8 (BioGRID) [PMID 35831314]; ARF6 (BioGRID) [PMID 34079125]; ASS1 (BioGRID) [PMID 22863883]; ATP1A1 (BioGRID) [PMID 35681168]; ATXN1 (HPRD) [PMID 16713569]; AXL (IntAct/BioGRID) [PMID 35384245]; BIRC3 (BioGRID) [PMID 30948266]; BRD4 (BioGRID) [PMID 32416067]; C9orf78 (BioGRID) [PMID 35241646]; CCNF (BioGRID) [PMID 36114006]; CCR1 (BioGRID) [PMID 33961781]; CD81 (BioGRID) [PMID 23463506]; CFTR (IntAct) [PMID 29924966, 31324722, 36012204]; CLEC4D (BioGRID) [PMID 34709727]; CLEC4E (BioGRID) [PMID 34709727]; COIL (BioGRID) [PMID 34079125]; CREM (BioGRID) [PMID 35227662]; CTSA (BioGRID) [PMID 22863883].
NAMPT interacts with CTSL (BioGRID) [PMID 34709727]; CTSS (BioGRID) [PMID 34709727]; CUL5 (IntAct/BioGRID) [PMID 21145461]; DDA1 (IntAct/BioGRID) [PMID 20562859]; DISC1 (IntAct) [PMID 31413325]; DNAAF8 (IntAct/BioGRID) [PMID 28514442]; DNAJB1 (BioGRID) [PMID 35831314]; DPP4 (BioGRID) [PMID 34709727]; EDEM1 (BioGRID) [PMID 32423001]; EFTUD2 (BioGRID) [PMID 28515276]; EGLN3 (BioGRID) [PMID 26972000]; EP300 (BioGRID) [PMID 33742100]; ETFA (BioGRID) [PMID 30833792]; FANCA (BioGRID) [PMID 14499622]; FBXO32 (BioGRID) [PMID 33462405]; FBXO43 (BioGRID) [PMID 34645483]; FBXW11 (BioGRID) [PMID 25515538]; FBXW7 (BioGRID) [PMID 33658012]; FGFR3 (IntAct/BioGRID) [PMID 35384245]; FTL (IntAct/BioGRID) [PMID 18486613]; FURIN (BioGRID) [PMID 34709727]; GGT1 (IntAct/BioGRID) [PMID 18486613]; GNB2 (BioGRID) [PMID 37689310]; GSR (BioGRID) [PMID 22863883]; HDLBP (BioGRID) [PMID 36244648].
NAMPT interacts with HNF4A (BIND) [PMID 14988562]; HNRNPA1 (BioGRID) [PMID 25324306]; HNRNPH1 (BioGRID) [PMID 26344197]; HSD17B10 (IntAct/BioGRID) [PMID 29128334]; HSPA8 (BioGRID) [PMID 32687490]; HSPB1 (BioGRID) [PMID 26344197]; IFITM3 (IntAct/BioGRID) [PMID 18486613, 34709727]; IGF1R (BIND/IntAct/BioGRID) [PMID 15604363, 35384245]; IL13RA2 (IntAct/BioGRID) [PMID 28514442]; ILKAP (BioGRID) [PMID 35831314]; INSR (BIND) [PMID 15604363]; LAMTOR1 (BioGRID) [PMID 34079125]; LGALS7 (IntAct/BioGRID) [PMID 28514442, 33961781]; LGALS7B (IntAct/BioGRID) [PMID 28514442, 33961781]; LRRK2 (IntAct) [PMID 31046837]; MAPK14 (HPRD) [PMID 16751104]; MAPK15 (IntAct/BioGRID) [PMID 28514442]; MERTK (IntAct/BioGRID) [PMID 35384245]; MT-ND1 (IntAct/BioGRID) [PMID 18486613]; MVD (BioGRID) [PMID 22863883]; MYC (BioGRID) [PMID 29467282, 35013218]; NAA40 (BioGRID) [PMID 33916271]; NAPRT (BioGRID) [PMID 26344197]; NCAPD3 (IntAct) [PMID 29028794]; NDRG1 (BioGRID) [PMID 22863883].
NAMPT interacts with NIPSNAP2 (BioGRID) [PMID 20562859]; NR2C2 (BioGRID) [PMID 30463901]; NTRK1 (BioGRID) [PMID 25921289]; NXF1 (BioGRID) [PMID 22658674]; OGT (BioGRID) [PMID 32994395]; OLA1 (BioGRID) [PMID 35831314]; P2RY6 (IntAct/BioGRID) [PMID 30833792]; PEPD (BioGRID) [PMID 22863883]; PEX3 (BioGRID) [PMID 34079125]; PHB1 (BioGRID) [PMID 27025967]; PLEKHA4 (BioGRID) [PMID 31091453]; PRKN (BioGRID) [PMID 35256949, 35509820]; RAF1 (BioGRID) [PMID 36244648]; RBX1 (BioGRID) [PMID 30349055]; RIOK1 (BioGRID) [PMID 21081503]; RNF149 (BioGRID) [PMID 33961781]; SAR1B (BioGRID) [PMID 35271311]; SDHA (IntAct/BioGRID) [PMID 29128334]; SNAI1 (BioGRID) [PMID 29331416]; SPRTN (BioGRID) [PMID 33567341]; STIP1 (BioGRID) [PMID 33239621]; TBC1D32 (BioGRID) [PMID 32060556]; TENT5C (BioGRID) [PMID 32963011]; TES (BioGRID) [PMID 28378594]; TFRC (BioGRID) [PMID 34709727].
NAMPT interacts with TIPARP (BioGRID) [PMID 35439318]; TMEM25 (IntAct/BioGRID) [PMID 26186194, 28514442, 33961781]; TMPRSS11B (BioGRID) [PMID 34709727]; TMPRSS2 (BioGRID) [PMID 34709727]; TMPRSS4 (BioGRID) [PMID 34709727]; TOP3B (BioGRID) [PMID 34709727]; TRIM14 (BioGRID) [PMID 29053956]; TRIM28 (BioGRID) [PMID 29955894]; TRIM67 (BioGRID) [PMID 36215168]; U2AF2 (BioGRID) [PMID 26641092]; UBE2A (BioGRID) [PMID 28031328]; UBE2L6 (IntAct) [PMID 18486613]; UBQLN4 (HPRD) [PMID 16713569]; UFL1 (BioGRID) [PMID 32807901]; UMPS (BioGRID) [PMID 35831314]; USP49 (IntAct/BioGRID) [PMID 32296183]; VCP (BioGRID) [PMID 35562734]; WDR77 (BioGRID) [PMID 28977470]; XPO7 (IntAct) [PMID 29748336].